Gene set: CCR2+IL1B+ Infiltrating Macrophages 1 Culemann Et Al. 2019
Species: Homo sapiens
Database: Enrichr library MAGNET 2023
Set type: genes differentially expressed in disease samples or models against controls
Resource: https://magnet-winterlab.herokuapp.com/

Genes (355):
ACTB ACTG1 ACTR3 ADAM8 ADORA2B ADSS1 AGPAT4 AIF1 ALAS1 ALDOA ALOX5AP ANKRD11 ANXA2 APRT ARF1 ARF5 ARHGDIB ARPC1B ARPC2 ARPC3 ARPC4 ATF3 ATP5F1C B4GALNT1 BAK1
BIN2 BIRC3 BTF3 BTG1 BTG2 C5AR1 CAPZA2 CAPZB CASP6 CCDC12 CCL2 CCL3 CCND3 CCNL1 CCR1 CCR2 CCRL2 CD14 CD177 CD300A CD52 CD53 CD86 CDK2AP2 CDKN1A
CDKN2D CFP CHD7 CHMP4B CISD2 CLEC4D CLEC4E CLEC6A CLIC1 CNN2 COPE CORO1A CORO1B COTL1 CSF2RA CSF2RB CTSC CTSH CXCL2 CYTIP DENND4A DMKN DUSP1 EIF3F EIF3H
EIF3K EIF4A1 EIF5A EMB EMD EMILIN2 ENO1 ERP44 ESD EVL F10 FAM107B FAU FCER1G FERMT3 FES FGR FIS1 FLOT1 FOS FOSL2 FXYD5 FYB1 GADD45B GADD45G
GAPDH GCSH GDA GDI2 GLIPR2 GLRX GM2A GMFG GNB2 GNGT2 GPR132 GSDMD GSR H3-3A H3-3B HCK HCLS1 HEBP1 HIF1A HM13 HMGCL HNRNPA3 HNRNPDL HNRNPK HP
HPCAL1 HSPA5 HSPA8 ID2 IER3 IFITM1 IFITM2 IFITM3 IFNAR2 IFNGR1 IFNGR2 IFRD1 IGSF6 IL17RA IL18 IL1B IL1RN IRF5 ISCU ITGB2 ITGB7 JARID2 JUN JUNB KDM6B
KDM7A LDHA LGALS3 LIMD2 LITAF LMAN2 LMNB1 LRP10 LRRC25 LRRFIP1 LSP1 LST1 LTB4R LY6E LYN MANF MAP2K3 MCEMP1 MEFV MGST1 MILR1 MMP19 MPEG1 MRPL52 MSR1
MSRB1 MXD1 MYD88 MYL12A MYL12B NAPSA NCF2 NCF4 NDEL1 NDUFA3 NFE2L2 NFKBIA NFKBIB NFKBIZ NMI NR4A1 NR4A2 NRROS OSM PDE4B PDIA6 PGK1 PHLDA1 PICALM PID1
PILRA PIM1 PITPNA PKM PLA2G7 PLAC8 PLAUR PLBD1 PLD4 PLEK PLIN2 POLD4 POR PPP1CA PPP1R15A PPP4C PPT1 PRDX5 PRDX6 PSMA1 PSMA7 PSMB10 PSMB8 PSMB9 PSME1
PSME2 PSTPIP1 PTPN1 PTPN6 PTPRC PXK PYCARD RAB32 RAC2 RBM3 RBM39 RGCC RGS2 RHOG RNF149 RNH1 RNPEP RPL10 RPL13 RPL15 RPL17 RPL18 RPL18A RPL19 RPL24
RPL27 RPL27A RPL34 RPL36AL RPL4 RPL8 RPL9 RPLP0 RPS14 RPS15A RPS16 RPS18 RPS19 RPS27 RPS27A RPS3 RPS6 RPS7 RPS9 RPSA RUNX3 S100A11 SAMHD1 SBNO2 SCAND1
SDE2 SEC61B SEC61G SELPLG SERP1 SF3B1 SF3B6 SHISA5 SKAP2 SLC15A3 SLC16A3 SLC25A5 SLC7A11 SLFN5 SLPI SMIM3 SMOX SMPDL3A SNX1 SOCS3 SOD2 SP100 SPCS2 SRGN SRSF3
SRSF5 SSR2 ST3GAL4 SUB1 SYS1 TALDO1 TARM1 TGFB1 TGFBI TGIF1 TGM2 THBS1 TKT TLR2 TM6SF1 TMA7 TMBIM6 TMED2 TMED5 TMEM14C TMEM167A TMEM258 TMSB10 TNFRSF1A TOR1A
TOR1AIP1 TPD52 TPM4 TPST2 TRAF1 TRAM1 TREM1 TRIB1 TRPS1 TSPO TWF2 TYROBP UBA52 UBC UBE2D3 UBE2L3 UBE2N UCK2 UCP2 UQCC5 UQCRC1 VAMP4 VASP VCAN VMP1
XBP1 ZBP1 ZEB2 ZFP36 ZYX
